HP_DELAYED_FINE_MOTOR_DEVELOPMENT
Homo sapiens, MSigDB 2026.2.Hs, Human Phenotype Ontology

Delayed fine motor development. A type of motor delay characterized by a delay in acquiring the ability to control the fingers and hands. [https://orcid.org/0000-0002-0736-9199]

Exact source: HP:0010862

Members (66):
- APC2 (APC regulator of Wnt signaling pathway 2)
- ARID2 (AT-rich interaction domain 2)
- ASCC3 (activating signal cointegrator 1 complex subunit 3)
- AUTS2 (activator of transcription and developmental regulator AUTS2)
- CACNA1G (calcium voltage-gated channel subunit alpha1 G)
- CARS1 (cysteinyl-tRNA synthetase 1)
- CCNK (cyclin K)
- CDC40 (cell division cycle 40)
- CDH11 (cadherin 11)
- CDH2 (cadherin 2)
- CIT (citron rho-interacting serine/threonine kinase)
- CLCN3 (Cl-/H+ antiporter 3)
- CLCN7 (Cl-/H+ antiporter 7)
- CLP1 (cleavage factor polyribonucleotide kinase subunit 1)
- CNOT3 (CCR4-NOT transcription complex subunit 3)
- COL12A1 (collagen type XII alpha 1 chain)
- CPLX1 (complexin 1)
- CRELD1 (CRELD disulfide isomerase 1)
- CTNNA2 (catenin alpha 2)
- DAND5 (DAN domain BMP antagonist family member 5)
- DPH2 (diphthamide biosynthesis 2)
- EBF3 (EBF transcription factor 3)
- EIF4A2 (eukaryotic translation initiation factor 4A2)
- FASTKD5 (FASTK mitochondrial RNA regulator 5)
- FDXR (ferredoxin reductase)
- FEM1B (fem-1 homolog B)
- FIG4 (FIG4 phosphoinositide 5-phosphatase)
- FNIP1 (folliculin interacting protein 1)
- GRIA1 (glutamate ionotropic receptor AMPA type subunit 1)
- HNRNPC (heterogeneous nuclear ribonucleoprotein C)
- ITPR1 (inositol 1,4,5-trisphosphate receptor type 1)
- KAT8 (lysine acetyltransferase 8)
- KCNK4 (potassium two pore domain channel subfamily K member 4)
- KDM2B (lysine demethylase 2B)
- KDM4B (lysine demethylase 4B)
- LNPK (lunapark, ER junction formation factor)
- LRRC7 (leucine rich repeat containing 7)
- MED16 (mediator complex subunit 16)
- MINPP1 (multiple inositol-polyphosphate phosphatase 1)
- MYT1L (myelin transcription factor 1 like)
- NDST1 (N-deacetylase and N-sulfotransferase 1)
- NFIA (nuclear factor I A)
- PAX3 (paired box 3)
- PI4KA (phosphatidylinositol 4-kinase alpha)
- PLAA (phospholipase A2 activating protein)
- POGZ (pogo transposable element derived with ZNF domain)
- POR (cytochrome p450 oxidoreductase)
- SCN8A (sodium voltage-gated channel alpha subunit 8)
- SEC24D (SEC24 homolog D, COPII component)
- SFXN4 (sideroflexin 4)
- SIN3A (SIN3 transcription regulator family member A)
- SNX14 (sorting nexin 14)
- SPTBN1 (spectrin beta, non-erythrocytic 1)
- TBC1D24 (TBC1 domain family member 24)
- TET3 (tet methylcytosine dioxygenase 3)
- TMTC3 (transmembrane O-mannosyltransferase targeting cadherins 3)
- TNRC6B (trinucleotide repeat containing adaptor 6B)
- TRAPPC6B (trafficking protein particle complex subunit 6B)
- TRRAP (transformation/transcription domain associated protein)
- TSEN15 (tRNA splicing endonuclease subunit 15)
- TUBB3 (tubulin beta 3 class III)
- WASHC4 (WASH complex subunit 4)
- WLS (Wnt ligand secretion mediator)
- WSB2 (WD repeat and SOCS box containing 2)
- YWHAZ (tyrosine 3-monooxygenase/tryptophan 5-monooxygenase activation protein zeta)
- ZFX (zinc finger protein X-linked)
